# PMC6471604 F1

Organism: Homo sapiens
Source: Enrichr library PFOCR Pathways 2023
Set type: genes read from a pathway figure of a published paper
Resource: https://pfocr.wikipathways.org/

Genes (12):
AXIN2, BAX, EGFR, HGF, JAK2, MB, MMP2, MMP9, MUC13, MUC15, STAT3, TIMP2

Study: PMC6471604
